Organism: Mus musculus
Source: Gene Ontology annotations
Aspect: molecular function
Evidence codes: IBA biological aspect of ancestor; IDA direct assay; IEA electronic annotation; ISO sequence orthology

Genes annotated directly (2):
- Ptgdr: enables, IDA PMID:12878180; IEA; IBA; ISO
- Ptgdr2: enables, IDA PMID:12878180; IDA PMID:25142465; IBA; IEA; 1 more

GO term: prostaglandin D receptor activity
Combining with prostaglandin D (PGD(2)) to initiate a change in cell activity.
Identifier: GO:0004956
Synonyms: PGD(2) receptor activity
Parent terms: is a prostaglandin receptor activity
